Organism: Homo sapiens
Source: miEAA, GO Annotations indirect mature

microRNAs (416):
hsa-let-7a-3p, hsa-let-7b-3p, hsa-let-7b-5p, hsa-let-7c-3p, hsa-let-7c-5p, hsa-let-7e-5p, hsa-let-7f-1-3p, hsa-let-7f-2-3p, hsa-let-7f-5p, hsa-miR-1-3p, hsa-miR-100-5p, hsa-miR-101-3p, hsa-miR-101-5p, hsa-miR-106a-5p, hsa-miR-106b-5p, hsa-miR-10a-5p, hsa-miR-1185-1-3p, hsa-miR-1185-2-3p, hsa-miR-1207-5p, hsa-miR-122-5p, hsa-miR-1229-3p, hsa-miR-122b-5p, hsa-miR-1231, hsa-miR-1233-5p, hsa-miR-1238-5p,
hsa-miR-124-3p, hsa-miR-1245a, hsa-miR-1246, hsa-miR-1251-5p, hsa-miR-1252-3p, hsa-miR-1253, hsa-miR-125a-5p, hsa-miR-125b-5p, hsa-miR-126-3p, hsa-miR-1264, hsa-miR-1273h-5p, hsa-miR-1277-5p, hsa-miR-1279, hsa-miR-128-3p, hsa-miR-129-1-3p, hsa-miR-129-5p, hsa-miR-1296-3p, hsa-miR-1297, hsa-miR-1301-3p, hsa-miR-1305, hsa-miR-1306-5p, hsa-miR-130b-5p, hsa-miR-132-3p, hsa-miR-1324, hsa-miR-133a-5p,
hsa-miR-133b, hsa-miR-138-5p, hsa-miR-140-5p, hsa-miR-142-3p, hsa-miR-142-5p, hsa-miR-144-3p, hsa-miR-149-3p, hsa-miR-149-5p, hsa-miR-150-5p, hsa-miR-155-3p, hsa-miR-155-5p, hsa-miR-15a-5p, hsa-miR-15b-5p, hsa-miR-16-5p, hsa-miR-17-5p, hsa-miR-181a-5p, hsa-miR-181b-5p, hsa-miR-181c-5p, hsa-miR-181d-5p, hsa-miR-182-5p, hsa-miR-1827, hsa-miR-183-5p, hsa-miR-185-5p, hsa-miR-186-3p, hsa-miR-18a-3p,
hsa-miR-18a-5p, hsa-miR-18b-5p, hsa-miR-1909-3p, hsa-miR-190a-3p, hsa-miR-1910-3p, hsa-miR-1910-5p, hsa-miR-1915-5p, hsa-miR-192-5p, hsa-miR-193a-5p, hsa-miR-193b-3p, hsa-miR-194-5p, hsa-miR-195-5p, hsa-miR-196b-5p, hsa-miR-199a-3p, hsa-miR-199a-5p, hsa-miR-199b-5p, hsa-miR-19b-3p, hsa-miR-200b-3p, hsa-miR-200c-3p, hsa-miR-203a-3p, hsa-miR-204-5p, hsa-miR-20a-5p, hsa-miR-20b-3p, hsa-miR-20b-5p, hsa-miR-211-5p,
hsa-miR-2115-3p, hsa-miR-215-5p, hsa-miR-216a-5p, hsa-miR-217-5p, hsa-miR-218-5p, hsa-miR-219a-1-3p, hsa-miR-219b-3p, hsa-miR-22-3p, hsa-miR-221-3p, hsa-miR-222-3p, hsa-miR-223-3p, hsa-miR-223-5p, hsa-miR-224-5p, hsa-miR-2276-3p, hsa-miR-23b-3p, hsa-miR-2467-3p, hsa-miR-25-3p, hsa-miR-2681-5p, hsa-miR-26a-1-3p, hsa-miR-26a-5p, hsa-miR-26b-5p, hsa-miR-27a-3p, hsa-miR-297, hsa-miR-29a-3p, hsa-miR-29a-5p,
hsa-miR-29b-3p, hsa-miR-29c-3p, hsa-miR-302c-5p, hsa-miR-302f, hsa-miR-3065-3p, hsa-miR-30a-3p, hsa-miR-30a-5p, hsa-miR-30b-3p, hsa-miR-30b-5p, hsa-miR-30c-1-3p, hsa-miR-30c-2-3p, hsa-miR-30c-5p, hsa-miR-30d-5p, hsa-miR-30e-5p, hsa-miR-3128, hsa-miR-3133, hsa-miR-3136-3p, hsa-miR-3137, hsa-miR-3143, hsa-miR-3144-3p, hsa-miR-3152-3p, hsa-miR-3157-3p, hsa-miR-3173-3p, hsa-miR-3177-5p, hsa-miR-3183,
hsa-miR-3188, hsa-miR-3196, hsa-miR-3198, hsa-miR-32-3p, hsa-miR-324-3p, hsa-miR-324-5p, hsa-miR-325, hsa-miR-328-5p, hsa-miR-331-3p, hsa-miR-338-5p, hsa-miR-33a-3p, hsa-miR-346, hsa-miR-34a-3p, hsa-miR-34a-5p, hsa-miR-34b-3p, hsa-miR-34c-5p, hsa-miR-3529-3p, hsa-miR-3606-3p, hsa-miR-361-5p, hsa-miR-3612, hsa-miR-3677-5p, hsa-miR-3680-5p, hsa-miR-3686, hsa-miR-3689a-3p, hsa-miR-3689b-3p,
hsa-miR-3689c, hsa-miR-369-3p, hsa-miR-373-3p, hsa-miR-374a-5p, hsa-miR-374b-5p, hsa-miR-375-3p, hsa-miR-376c-3p, hsa-miR-377-3p, hsa-miR-378a-5p, hsa-miR-383-3p, hsa-miR-383-5p, hsa-miR-3924, hsa-miR-3926, hsa-miR-3929, hsa-miR-3938, hsa-miR-409-3p, hsa-miR-409-5p, hsa-miR-410-3p, hsa-miR-421, hsa-miR-425-5p, hsa-miR-4262, hsa-miR-4264, hsa-miR-4268, hsa-miR-4280, hsa-miR-4288,
hsa-miR-429, hsa-miR-4300, hsa-miR-4309, hsa-miR-4312, hsa-miR-432-5p, hsa-miR-4328, hsa-miR-4428, hsa-miR-4433b-3p, hsa-miR-4438, hsa-miR-4447, hsa-miR-4454, hsa-miR-4465, hsa-miR-4468, hsa-miR-4472, hsa-miR-4474-5p, hsa-miR-4476, hsa-miR-4478, hsa-miR-4481, hsa-miR-4492, hsa-miR-4498, hsa-miR-449a, hsa-miR-449b-5p, hsa-miR-4517, hsa-miR-4524b-3p, hsa-miR-4527,
hsa-miR-4537, hsa-miR-4635, hsa-miR-4641, hsa-miR-4643, hsa-miR-4649-3p, hsa-miR-4651, hsa-miR-4652-3p, hsa-miR-4684-5p, hsa-miR-4694-5p, hsa-miR-4695-5p, hsa-miR-4720-5p, hsa-miR-4722-5p, hsa-miR-4723-3p, hsa-miR-4724-5p, hsa-miR-4728-5p, hsa-miR-4735-3p, hsa-miR-4743-3p, hsa-miR-4745-5p, hsa-miR-4747-3p, hsa-miR-4755-5p, hsa-miR-4756-3p, hsa-miR-4758-5p, hsa-miR-4763-3p, hsa-miR-4765, hsa-miR-4768-3p,
hsa-miR-4772-3p, hsa-miR-4775, hsa-miR-4781-3p, hsa-miR-4789-3p, hsa-miR-4789-5p, hsa-miR-4793-5p, hsa-miR-4796-3p, hsa-miR-4797-3p, hsa-miR-4797-5p, hsa-miR-4799-3p, hsa-miR-483-3p, hsa-miR-483-5p, hsa-miR-485-5p, hsa-miR-496, hsa-miR-497-5p, hsa-miR-498-5p, hsa-miR-4999-3p, hsa-miR-5001-5p, hsa-miR-5006-3p, hsa-miR-5007-3p, hsa-miR-501-5p, hsa-miR-5011-5p, hsa-miR-511-3p, hsa-miR-513a-3p, hsa-miR-513c-3p,
hsa-miR-517-5p, hsa-miR-518a-5p, hsa-miR-5193, hsa-miR-519a-3p, hsa-miR-519b-3p, hsa-miR-519c-3p, hsa-miR-519d-3p, hsa-miR-520c-3p, hsa-miR-520g-3p, hsa-miR-520h, hsa-miR-526b-3p, hsa-miR-527, hsa-miR-543, hsa-miR-548at-5p, hsa-miR-548c-3p, hsa-miR-548e-5p, hsa-miR-548q, hsa-miR-548s, hsa-miR-551b-5p, hsa-miR-555, hsa-miR-5580-3p, hsa-miR-5581-3p, hsa-miR-5584-3p, hsa-miR-5586-3p, hsa-miR-5588-5p,
hsa-miR-5591-5p, hsa-miR-567, hsa-miR-568, hsa-miR-5680, hsa-miR-5681b, hsa-miR-5683, hsa-miR-5689, hsa-miR-5692b, hsa-miR-5692c, hsa-miR-5697, hsa-miR-571, hsa-miR-572, hsa-miR-574-3p, hsa-miR-574-5p, hsa-miR-595, hsa-miR-601, hsa-miR-605-5p, hsa-miR-6077, hsa-miR-6079, hsa-miR-608, hsa-miR-6081, hsa-miR-6083, hsa-miR-6090, hsa-miR-6131, hsa-miR-615-3p,
hsa-miR-616-5p, hsa-miR-623, hsa-miR-628-3p, hsa-miR-632, hsa-miR-650, hsa-miR-6503-5p, hsa-miR-6504-3p, hsa-miR-6507-3p, hsa-miR-6511a-5p, hsa-miR-6512-5p, hsa-miR-660-3p, hsa-miR-665, hsa-miR-6722-3p, hsa-miR-6726-5p, hsa-miR-6729-3p, hsa-miR-6741-5p, hsa-miR-6746-5p, hsa-miR-6755-5p, hsa-miR-6756-5p, hsa-miR-6757-3p, hsa-miR-6759-3p, hsa-miR-6766-5p, hsa-miR-6769b-3p, hsa-miR-6771-5p, hsa-miR-6778-5p,
hsa-miR-6779-5p, hsa-miR-6780a-5p, hsa-miR-6782-5p, hsa-miR-6785-5p, hsa-miR-6787-3p, hsa-miR-6788-5p, hsa-miR-6795-5p, hsa-miR-6799-5p, hsa-miR-6808-5p, hsa-miR-6813-3p, hsa-miR-6818-5p, hsa-miR-6820-5p, hsa-miR-6827-5p, hsa-miR-6828-5p, hsa-miR-6832-3p, hsa-miR-6835-5p, hsa-miR-6840-3p, hsa-miR-6841-5p, hsa-miR-6867-5p, hsa-miR-6868-5p, hsa-miR-6872-3p, hsa-miR-6875-3p, hsa-miR-6876-5p, hsa-miR-6883-5p, hsa-miR-6884-5p,
hsa-miR-6885-3p, hsa-miR-6885-5p, hsa-miR-6886-3p, hsa-miR-6887-5p, hsa-miR-6891-5p, hsa-miR-6893-5p, hsa-miR-7-5p, hsa-miR-7106-5p, hsa-miR-7109-5p, hsa-miR-7151-3p, hsa-miR-7155-3p, hsa-miR-7160-5p, hsa-miR-744-5p, hsa-miR-762, hsa-miR-769-5p, hsa-miR-7978, hsa-miR-802, hsa-miR-8063, hsa-miR-8064, hsa-miR-8065, hsa-miR-8070, hsa-miR-8079, hsa-miR-8485, hsa-miR-874-3p, hsa-miR-877-3p,
hsa-miR-887-5p, hsa-miR-9-5p, hsa-miR-920, hsa-miR-92a-3p, hsa-miR-93-5p, hsa-miR-935, hsa-miR-938, hsa-miR-940, hsa-miR-942-5p, hsa-miR-944, hsa-miR-9500, hsa-miR-96-5p, hsa-miR-98-3p, hsa-miR-99a-5p, hsa-miR-99b-3p, hsa-miR-99b-5p

microRNA set: regulation of cellular response to heat (GO:1900034)
